Disease: blue iris (physical finding)
Species: Homo sapiens
Database: DisGeNET, all sources
UMLS: C0578626
Class: Finding

Score 0.1 to 0.3 (28):
- EDN3 (endothelin 3)
- EDNRB (endothelin receptor type B)
- ELN (elastin)
- GTF2I (general transcription factor IIi)
- LIMK1 (LIM domain kinase 1)
- MC1R (melanocortin 1 receptor)
- MITF (melanocyte inducing transcription factor)
- OCA2 (OCA2 melanosomal transmembrane protein)
- PAH (phenylalanine hydroxylase)
- PAX3 (paired box 3)
- PDE4D (phosphodiesterase 4D)
- POLR2F (RNA polymerase II, I and III subunit F)
- PRKAR1A (protein kinase cAMP-dependent type I regulatory subunit alpha)
- PTPN11 (protein tyrosine phosphatase non-receptor type 11)
- RFC2 (replication factor C subunit 2)
- SOS1 (SOS Ras/Rac guanine nucleotide exchange factor 1)
- SOX10 (SRY-box transcription factor 10)
- TYR (tyrosinase)
- UBE3A (ubiquitin protein ligase E3A)
- CLIP2 (CAP-Gly domain containing linker protein 2)
- TP63 (tumor protein p63)
- HERC2 (HECT and RLD domain containing E3 ubiquitin protein ligase 2)
- BAZ1B (bromodomain adjacent to zinc finger domain 1B)
- GTF2IRD1 (GTF2I repeat domain containing 1)
- TBL2 (transducin beta like 2)
- MLXIPL (MLX interacting protein like)
- SLC45A2 (solute carrier family 45 member 2)
- UROC1 (urocanate hydratase 1)
